# Kidney Hemorrhage MP:0000533

Organism: Mus musculus
Source: Enrichr library MGI Mammalian Phenotype Level 4 2024
Set type: genes associated with a phenotype
Resource: http://www.informatics.jax.org/

Genes (11):
Pdgfrb, Nphs2, Mafb, Col2a1, Fgl2, Hnrnpd, Gpr4, Tnnt3, Cxcr4, Prdx6, Gne
